congenital disorder of glycosylation Ii
Rattus norvegicus, Rat Genome Database disease ontology annotations

A congenital disorder of glycosylation I that is characterized by iris coloboma, cataract, infantile spasms, developmental delay and abnormal coagulation factors and has material basis in compound heterozygous mutation in the ALG2 gene on chromosome 9q22.

Identifier: DOID:0080561
Synonyms: ALG2-CONGENITAL DISORDER OF GLYCOSYLATION; CDG1I; CDG Ii; CDGIi; congenital disorder of glycosylation 1i; congenital disorder of glycosylation type 1I
Parent terms: is a congenital disorder of glycosylation type I; is a autosomal recessive disease
Evidence codes: ISO sequence orthology

Genes annotated directly (5):
- Vma12 (vacuolar ATPase assembly factor VMA12): ISO from ClinVar PMID:25741868
- Alg2 (ALG2, alpha-1,3/1,6-mannosyltransferase): ISO from OMIM; ISO from ClinVar PMID:25741868
- Dicer1 (dicer 1 ribonuclease III): ISO from ClinVar PMID:19556464
- Vma22 (vacuolar ATPase assembly factor VMA22): ISO from ClinVar PMID:24033266
- Atp6ap1 (ATPase H+ transporting accessory protein 1): ISO from ClinVar PMID:25741868
